# UBL3

Organism: Homo sapiens
Source: miEAA, NPInter mature

microRNAs (92):
- hsa-miR-548d-3p
- hsa-miR-922
- hsa-miR-340-3p
- hsa-miR-921
- hsa-miR-505-3p
- hsa-miR-424-3p
- hsa-miR-522-3p
- hsa-miR-10b-3p
- hsa-miR-32-3p
- hsa-miR-514a-3p
- hsa-miR-590-3p
- hsa-miR-380-3p
- hsa-miR-548c-3p
- hsa-miR-940
- hsa-miR-186-3p
- hsa-miR-23b-3p
- hsa-miR-1272
- hsa-miR-103a-2-5p
- hsa-miR-331-3p
- hsa-miR-1243
- hsa-miR-1267
- hsa-miR-596
- hsa-miR-621
- hsa-miR-335-3p
- hsa-miR-548i
- hsa-miR-497-3p
- hsa-miR-545-3p
- hsa-miR-3143
- hsa-miR-620
- hsa-miR-23a-3p
- hsa-miR-3166
- hsa-miR-300
- hsa-miR-1207-3p
- hsa-miR-943
- hsa-miR-224-3p
- hsa-miR-181a-3p
- hsa-miR-143-3p
- hsa-miR-6838-5p
- hsa-miR-302d-3p
- hsa-miR-466
- hsa-miR-29b-2-5p
- hsa-miR-134-5p
- hsa-miR-548j-5p
- hsa-miR-181c-3p
- hsa-miR-758-3p
- hsa-miR-130a-3p
- hsa-miR-499a-3p
- hsa-miR-7-1-3p
- hsa-miR-3118
- hsa-miR-374b-3p
- hsa-miR-3138
- hsa-miR-3163
- hsa-miR-548w
- hsa-miR-33a-3p
- hsa-miR-548b-3p
- hsa-miR-548p
- hsa-miR-3065-3p
- hsa-miR-548a-5p
- hsa-miR-4308
- hsa-miR-16-1-3p
- hsa-miR-4311
- hsa-miR-20a-3p
- hsa-miR-651-5p
- hsa-miR-548u
- hsa-miR-15a-3p
- hsa-miR-205-3p
- hsa-miR-195-3p
- hsa-miR-218-2-3p
- hsa-miR-1324
- hsa-miR-514b-3p
- hsa-miR-381-3p
- hsa-miR-5590-3p
- hsa-miR-1270
- hsa-miR-1277-3p
- hsa-miR-15b-3p
- hsa-miR-323a-3p
- hsa-miR-891b
- hsa-miR-222-3p
- hsa-miR-802
- hsa-miR-217-5p
- hsa-miR-4254
- hsa-miR-142-3p
- hsa-miR-107
- hsa-miR-330-3p
- hsa-miR-1229-3p
- hsa-miR-448
- hsa-miR-302c-3p
- hsa-miR-493-3p
- hsa-miR-548k
- hsa-miR-193a-3p
- hsa-miR-302b-3p
- hsa-miR-1301-3p
